Organism: Homo sapiens
Source: Harmonizome dataset COMPARTMENTS Text-mining Protein Localization Evidence Scores 2025
Set type: cellular component
Association: protein-cellular component associations from automated text-mining of biomedical literature
Measurement: association by text-mining

Genes (1000):
IRF7, IFNA1, IFNB1, TLR7, IRF3, TLR9, TLR3, RIGI, IFIH1, MYD88, STAT1, MX1, ISG15, IFNAR1, IRF9, TRAF6, TBK1, CXCL10, IRAK1, MAVS, IFNG, IKBKE, OAS1, IFIT1, IRAK4,
STAT2, IFNA2, TRAF3, IL6, IRF1, IL1B, TLR8, RSAD2, TLR4, OAS2, MX2, OASL, TNF, IFNAR2, IFIT3, TLR2, CD8A, IFI44, IRF5, CCL5, IFIT1B, IFNA4, OAS3, CD4, DHX58,
IFNA17, IFITM3, IFITM1, CLEC4C, CHUK, IL10, IFNL1, IFI27, NFKB1, CGAS, IFNA13, IFNA14, IFNA8, IFNA6, IFIT2, BST2, CCL2, IFNA16, IFNA21, IFNA5, IFNA10, USP18, IFNA7, CXCL8, TIRAP,
IFI6, TICAM1, TANK, CXCL9, TLR1, IFNL2, TLR5, TYK2, EIF2AK2, JAK1, CD86, IFI35, UNC93B1, CD80, IRAK2, IL18, CD40, IL1A, TGFB1, RNASEL, IKBKB, NLRP3, ITGAX, IRF8, STAT3,
PHRF1, IRF2, IL4, IFNL3, IL3RA, LILRA4, TRIM25, IFI44L, GAPDH, SOCS1, IFI16, IKBKG, GBP1, IL15, ISG20, ZBP1, ITGAM, IFIT5, IL2, CSF2, ACE2, CASP1, IL1R1, CCL4, CXCL11,
CD274, JUN, AIM2, EPSTI1, IFNK, IFNE, CCL3, NFKBIA, BANK1, AKT1, TAB2, CCR5, ICAM1, CCR2, LOC124905743, PTPRC, MAP3K7, FCGR3B, DDX60, PIK3CG, SOCS3, CLSTN1, FOXP3, CD19, CCR7,
PIK3CA, PIK3CB, NMI, CXCL1, IFNGR1, TP53, IFNLR1, CCL19, TRAT1, TAB3, IL13, IL33, GPR183, TLR10, GBP4, NRP1, STAT4, TMEM140, RIPK1, TNFAIP3, IL7, TMPRSS2, GZMB, MTOR, ZNF395,
CD74, TAB1, PARP9, CD83, GPR75-ASB3, TLR6, IDO1, JAK2, CXCR3, TNFSF13B, TRIM22, CCL8, IL10RB, NOD2, SP5, CSF1R, CHAC2, HMGB1, IRF4, IFITM2, TBX21, CCL20, FLT3, GBP2, IL5,
CTLA4, CXCR4, MMP9, CSF1, PTPN22, CXXC1, IFNGR2, CISH, STING1, CCL7, IL3, RELA, TNFSF10, CXCL12, TREX1, FOS, CD40LG, DDX41, TNFRSF1A, TRIM5, ZNF426, GBP5, CXCL2, MYC, PDCD1,
CMPK2, HIF1A, IDO2, BTK, TRIM24, GDNF, NFKB2, TRIM28, XAF1, BCL2, MS4A7, SIGLEC1, FCGR2A, GSDMD, CX3CR1, CXCL5, TINAGL1, IL22, CCRL2, NANOS2, ADAR, FLT3LG, SPIB, LY96, CASP8,
CD1C, FADD, TRAF1, CD163, CIITA, PIK3C3, SAMHD1, SYK, DPP9, CLEC4A, CSF3, CD28, CLEC7A, C1QB, TRIM21, CD276, ATF3, EGR1, EIF4E, UBE2I, PTGS2, TYROBP, GBP6, PELI3, KLRK1,
JAK3, CD44, FN1, CCR6, DNMT1, CD68, IL1R2, MAPK1, TRADD, PLSCR1, TREM2, GBP7, HERC5, EGFR, B2M, CREB1, IL27RA, SH2D3A, IL1RN, THBS1, CASP3, CCR1, CREBBP, HLA-DRA, HLA-A,
CXCL16, VCAM1, CD3E, CD69, TRAF5, FCGR1A, TNFRSF1B, NLRP1, FAM167A, EIF4G1, CXCL13, SRC, C1QA, TAX1BP1, ZFP62, LCN2, HELZ2, PTEN, CD38, C3, FASLG, IL17RA, AGXT, NOD1, RHOXF1,
TNIP1, CXCR2, IRAK3, CCL22, LILRB4, STAT6, CTSS, UBE2N, PSMB9, NR1H2, RELB, NCAM1, CHAMP1, CD27, INS, FSD1L, HERC6, HSPB3, EIF4EBP1, CXCL3, CDPF1, PYCARD, APOE, SEC14L1, IFNW1,
EGF, GZMA, CCL17, PXDN, AXL, CSRP1, REL, FBF1, PXDNL, MAPK8, HLA-DRB1, TOLLIP, CCND1, SELL, NLRC4, MSR1, EIF4EBP2, PDCD1LG2, BLNK, NEURL1B, HLA-C, MRC1, HPRT1, STAT5A, NEURL3,
SMAD3, TIMD4, CEBPB, PXK, MAPK14, TNFSF11, TCF7L2, AGER, FOXO3, ZCCHC3, NR1D2, ZMYND11, DHX36, C1QC, DOCK2, CD209, IL11, ACOD1, CCL21, TNNC1, TMEM156, PARP12, SCARB2, PCNA, FOXP4,
MAPK3, NLRX1, CDHR3, NFKBIZ, IRGM, FASN, FKBP5, DAXX, SETDB1, LCK, LILRA5, IL9, PF4, SETDB2, PEX11B, CYLD, HAVCR2, IL6R, APOBEC3G, IL7R, USP25, SOCS6, CD36, EMILIN2, CASP7,
BAX, TMED7-TICAM2, LYVE1, ATG5, MPPE1, SERPINE1, GUSB, LAMP1, TRIM17, ESR1, ACKR2, IL12B, TRIM69, LOC102723407, C1S, CLEC4E, IL4R, KAT2B, RCHY1, STEAP1B, DAND5, TRAFD1, LGALS9, LZTFL1, PPARG,
RNF31, ERVW-1, AHR, SDHC, MBL2, COL1A1, ITGAE, STAT5B, TRIM15, MT1A, IGF1, PNMA5, LYN, DHX33, BCL2L1, ICAM3, C3AR1, CXCR6, CCN2, NFATC2, CTNNB1, LRRC20, THBD, RTP4, FCER1A,
SH2D3C, SPI1, PLP2, XBP1, MAP3K8, MCEMP1, CST7, ADAM17, CSTF2, TET2, DHX9, DPRX, CYBB, MMP13, BCL3, ADA, EP300, CD33, S100A8, NFKBIB, HDAC9, HAMP, ASZ1, LAG3, NCR2,
HMOX1, GATA3, PSMB8, SOCS2, LRRC56, NLRC5, GOLGA6C, CEBPD, GUCY1B1, CPXM1, DTX3L, SCARB1, IL13RA1, SLPI, CARD19, HLA-DQB2, GMNN, SELPLG, COL20A1, C4A, AGTR1, XKR6, IL17RB, CD300LF, ENTPD1,
CASP9, ZNF277, NR1D1, CD34, PML, ATL1, IRF2BP2, APOD, FGF13, RNASE9, C1R, UBE2V1, HSP90AB1, CASP10, TIGIT, RBCK1, FCER1G, MYO1F, CXCL14, PELI2, TRIM35, TSLP, CCL24, MICB, HSP90AA1,
PRKCD, OPTN, ARL2BP, PPP1CA, TNFSF4, FCGR2B, MAPK11, CTSB, DDX3X, CCL23, NR2F6, GPNMB, MMP2, TCF7L1, ELANE, HLA-B, CR2, CCR3, DEFB1, CYTIP, IL10RA, CYSTM1, NOTO, ERBB2, RUNX1,
NFXL1, CD22, IL15RA, TNFRSF18, ARID5A, BCL7A, MINDY3, MEFV, HDAC1, CASP6, HLA-E, CFB, INKA2, COL1A2, MLKL, MAP2K4, ICOS, PLAUR, ATM, LIF, TGFB2, DCBLD1, NAMPT, USP7, LY6D,
ARG2, HLA-DQA1, CARD9, SQSTM1, ITGB2, ERFE, CDKN1B, RNF122, XCR1, S100A12, KIT, ULK1, TNFRSF4, RNASEH2C, CXCR1, MOV10, FKBP7, LGALS9C, PIAS2, ETV7, LOC102723996, PECAM1, DUXA, SUMO1, GCA,
KAT2A, CASP5, CD47, SERPING1, PELI1, OTULIN, FOXP1, POSTN, IER3, CH25H, PLPPR3, C4B, TRIM23, SLC6A20, SERPINA3, MUC1, IL33R, S100A9, COL3A1, NCR1, RIPK3, TRIM29, BTN3A3, MEDAG, AIF1,
RPS6KB1, CX3CL1, RNF11, PIAS1, VAMP3, CCR9, SOCS5, PRKDC, H1-4, EZH2, FPR2, NKX2-3, ULBP1, DTX3, NR3C1, LAMP5, PTX3, IL21R, RNF135, PIKFYVE, ITGA4, ITGAL, GADD45A, AREG, LGALS3,
SELE, ZBTB18, SIRPA, AOC3, AURKAIP1, NAIP, AFF3, USP17L25, FAM114A2, BLK, CR1L, FHDC1, IL2RA, EIF2AK4, ZC3HAV1, PTMA, DUSP2, LTF, MT2A, CSF2RA, KMT2A, MMUT, DKK1, BECN1, ABCF1,
CDKN2A, CEACAM1, ZBTB3, PRSS23, MDM2, TNFRSF13C, CALCOCO2, CDK1, DLC1, PIM3, TGFBR2, LITAF, SOD2, GFI1, MAF, SLFN13, TAPBP, SIRT1, ICAM4, NEK7, ANXA5, PIK3AP1, BCL6, IFI27L2, TGFB3,
ICOSLG, MYB, OTUD7B, NDUFA2, MOG, SULT1C3, RNASEH2B, TRIM59, BRCA1, CDKN1C, MRE11, CD55, PLD4, CD1D, ATG7, PARP14, TRIM56, PARP1, CHEK1, OCA2, CD2AP, POTEF, FYN, TSPAN4, TBP,
BCL11B, CSF3R, LY75-CD302, PKP3, ECSIT, FOSL2, CYCS, CRKL, CD247, RPP14, CD226, LAPTM5, CXXC5, RSL24D1, VCAN, ZNF417, IL17F, TNFRSF9, HLA-DQA2, MPO, NFE2L2, ZNF432, F13A1, CD2, ZNF652,
GALNTL5, CITED2, CARD11, SREBF1, SFRP5, LGMN, CCL13, DICER1, SULT1B1, H3C7, IGF1R, TBKBP1, CDKN2B, DUSP5, DUSP4, UBB, SULT1C4, IFRD2, BCR, JAG1, MT1H, BBC3, PIDD1, GPT, SPRR1A,
MCL1, DNASE1, LTA, SAMSN1, UBC, FOSL1, RHEB, FZR1, ITGA2, RORA, FGF7, NOTCH1, ZBTB46, IFI30, TSC22D1, LOX, DNMT3A, H3-3B, NLRC3, NLRP6, ANK1, ACE, CCM2, SUMO2, DTX4,
CSF2RB, BIRC2, ATG13, PPIA, CD53, NR2F1, H3-4, TREM1, PPT1, DIAPH1, KCTD11, CCL11, AKT3, GSK3B, PGM5, RPS6KA5, IL17RC, CEBPA, BDNF, FOXO1, SLC11A1, RPP38, ULBP2, HLA-G, HBP1,
DDX53, MEOX2, CD72, CDK6, BORCS8, LYG2, BRD4, KLRC2, H3-7, MLLT3, H3-5, H3C13, ABL1, TXNIP, TGIF1, CXXC4, NR1H4, PGR, MKNK1, INPP5D, GYPC, APP, C5AR1, NECTIN2, CYP19A1,
PTGER4, TAF6L, RICTOR, TMC6, GFAP, GSDME, MALT1, LDLR, MAPK13, BCL2L11, HMGCS1, SMAD2, RAPH1, SREBF2, CCL1, NKG7, TNFSF14, ATG12, CDK4, CYBA, ZUP1, CALHM6, SLCO1B1, FURIN, SERINC2,
HSPA1A, S1PR1, RB1CC1, TMEM119, TRIM38, RASGRP3, KLRC1, ADAM10, SUV39H1, MPEG1, KL, CFLAR, CFH, PLAC8, DROSHA, MATN4, SSUH2, ITGB6, WDR73, ADIPOQ, C5, SOCS4, GOT2, NKX2-8, DUSP16,
ELF5, REST, HDAC3, CNOT6, NRAS, RHOV, RBPJ, SSBP3, EIF4G2, ATF4, MAP3K6, HSD17B4, CXCR5, IL20RA, COL8A1, ALOX5, LY6E, MMP8, OVOL1, MAP2K3, ANKRD66, THPO, HDAC2, CCL18, HCK,
ERV3-1, EIF4A3, SLCO4A1, USP15, FOSB, TCF7, PPARA, SOX2, SLC41A3, VWF, SMAD4, MCM8, ZAP70, ZBTB16, EIF4B, PTPN2, BRINP1, DOCK8, IGSF6, AICDA, KDM4D, ANGPT1, DNMT3B, BBOX1, TERT,
CD1B, TRIM6-TRIM34, CLEC4M, IL20RB, IL2RB, CD79A, EPAS1, ITIH4, OGN, ADAMTS15, CD70, ID2, UVRAG, USP17L2, PAX5, SOS1, PABPC1, LPL, IL6ST, ULBP3, RNASEH2A, RAG1, HSPB2, PEPD, KLF4

Gene set: Interferon regulatory factor 7 complex
Link: http://amigo.geneontology.org/amigo/term/GO:0097074
